regulation of cell size (GO:0008361)
Drosophila melanogaster, FlyEnrichr library GO Biological Process GeneRIF

Set type: genes linked to the term through PubMed papers that mention both

Genes (12):
lz, Mef2, N, bsk, Mlf, DnaJ-1, dpp, yki, Cf2, sd, AGO1, larp
